Organism: Saccharomyces cerevisiae S288C
Source: Gene Ontology annotations
Aspect: molecular function
Evidence codes: IBA biological aspect of ancestor; IMP mutant phenotype

Genes annotated directly (5):
- AVT5 (amino acid transporter): enables, IBA
- AVT6 (aspartate/glutamate transporter): enables, IBA
- AVT7 (Avt7p): enables, IBA
- CAN1 (arginine permease CAN1): enables, IMP PMID:10753927
- YPQ2 (Ypq2p): enables, IMP PMID:31636363; IBA

GO term: L-arginine transmembrane transporter activity
Enables the transfer of L-arginine from one side of a membrane to the other.
Identifier: GO:0061459
Synonyms: arginine transmembrane transporter activity; L-arginine transporter activity
Parent terms: is a basic amino acid transmembrane transporter activity; is a L-amino acid transmembrane transporter activity
